GO term: inner dynein arm assembly
Species: Drosophila melanogaster
Database: Gene Ontology annotations
Description: The aggregation, arrangement and bonding together of a set of components to form an axonemal dynein inner arm, an inner arm structure present on the outer doublet microtubules of ciliary and flagellar axonemes.
Identifier: GO:0036159
Synonyms: IDA assembly
Parent terms: is a axonemal dynein complex assembly
Aspect: biological process
Evidence codes: IBA biological aspect of ancestor; IEA electronic annotation; IMP mutant phenotype; ISS sequence or structural similarity; NAS non-traceable author statement

Genes annotated directly (13):
- kl-2 (male fertility factor kl2): involved in, IEA
- tous (testes of unusual size): involved in, NAS PMID:35922464
- Zmynd10 (Zinc finger MYND-type containing 10): involved in, IBA
- kl-3 (male fertility factor kl3): involved in, IEA
- Dhc36C (Dynein heavy chain at 36C): involved in, IBA; IEA
- Dhc62B (Dynein heavy chain at 62B): involved in, IBA; IEA
- Dhc98D (Dynein heavy chain at 89D): involved in, IEA
- mmm (missing minor mitochondria): involved in, IBA
- Ccdc39 (Coiled-coil domain containing protein 39): involved in, IMP PMID:35922464; IEA; IBA
- Dnali1 (Dynein axonemal light intermediate chain 1): involved in, ISS
- Dnah3 (dynein, axonemal, heavy chain 3): involved in, IBA
- Dnaaf5 (Dynein axonemal assembly factor 5): involved in, IMP PMID:25232951; IBA
- l(2)41Ab (lethal (2) 41Ab): involved in, IMP PMID:35922464
